Glycogen storage disease type 0 muscle
Homo sapiens, Enrichr library Rare Diseases AutoRIF ARCHS4 Predictions

Set type: genes associated with a disease
Resource: https://amp.pharm.mssm.edu/geneshot/

Genes (200):
UCP3, HDLBP, OGDH, ASB2, PLPP7, TNNC1, FXYD1, SEMA6C, RP11-766F14.2, NUCB1, SGCA, ZDHHC5, USP13, YIPF7, SZRD1, RP5-966M1.6, TRIP10, SNTA1, FAM120A, MOGS, SMYD1, OPTN, SHISA4, TNNI2, TRIM54,
MYOM2, SMPX, DCAF6, ACTA1, CACNG1, SQSTM1, MYO18A, LMOD2, PHKA1, MB, UPF1, RPL3L, EHBP1L1, CSRP3, AC013461.1, YBX3, VGLL2, CRAT, NRAP, SYNPO, MFN2, MYLK2, AGL, LRRC14B, COX6A2,
HSPB6, LDB3, TXLNB, ESRRA, TMEM63B, XIRP2, MYOM1, PRKAG3, NOP9, USP19, PDLIM3, WDTC1, FHOD1, RYR1, TOM1, LAMP1, CASQ1, MAPKAPK2, NFE2L1, MYOT, SH3BGR, DUSP13B, GYS1, SCN4A, APH1A,
DNASE1L1, NEB, MYPN, ILRUN, LRRC20, SGCG, ACO2, PPP1R3A, TMEM52, FBP2, ANXA11, TNNC2, CACNA1S, DLST, MGAT1, ABRA, KCNJ12, CALML6, ZNF865, CENPB, ADSS1, CORO6, KIF13A, SLN, DUSP29,
FYCO1, GAMT, RXRA, MYOM3, STAC3, TNNT1, ASB10, TRDN, MYBPC1, FITM1, MYADML2, APOBEC2, PFKFB1, JPH1, NT5C1A, ART1, PPP1R3C, TMOD4, ALPK3, MYH1, ABCD1, MYF6, SYPL2, C10orf71, KLHL38,
KLHL40, RAD23A, TCEA3, ALDH4A1, ACADVL, PEBP4, DVL1, ENO3, PLEKHM2, SRL, GPD1L, OBSCN, TMEM38A, P4HB, ZBTB47, COQ8A, CMYA5, FBXO40, ANKRD23, ZNF710, WI2-1896O14.1, WDR81, PRKACA, PPDPFL, KLHL41,
TMBIM1, AMPD1, ACTN3, RPL7P3, FHL3, CKM, ANKRD2, STYXL2, SMTNL2, SMTNL1, SVIL, KIF1C, LDHD, JPH2, PYGM, CLCN1, LRRC39, CTDNEP1, TPM2, FLII, CLIC5, PACSIN3, MYOZ1, MYOZ3, SDF4,
EIF4G1, MYH2, HJV, ATP2A1, SMCO1, PROB1, TCAP, FHL1, STBD1, BTBD1, MYBPC2, MYL1, AKT1S1, PERM1, PGAM2, CYB5R1, DHRS7C, TNNT3, ATP2A2, PGM1, CKMT2, CLUH, MACROD1, HSPB8, CA3
